HAND2 (heart and neural crest derivatives expressed 2) (part 1 of 2)
Homo sapiens, TFLink, small- and large-scale evidence

Targets (4086):
MRPL24, SIKE1, CDH11, AKAP8, ARID1A, RPH3A, CDK12, ZNF730, MCPH1, ACTL6B, PDHA1, ING5, PLOD3, DEPDC5, DEFB130A, MYO9B, CUL4B, TFDP2, TIAM2, GFRA1, LRRC71, ARRDC4, RBP3, BPTF, ENTREP3,
SPMAP2L, MT-ND4, YIPF7, MTUS1, GART, CHN1, EIF2AK1, HNRNPDL, H2BC15, NR4A2, SCLY, CCDC117, PTPN21, ZNF625, FBXL14, MYEF2, IRF6, UNC119, ERV3-1, SLC8A1, SLC25A45, TRIP4, KCNQ5, PEX11B, CENPBD1P,
RSPH14, CSNK1D, PROZ, AGTR1, RD3, UBE3B, SLC20A2, SLC25A26, GLYR1, SEC13, TACC2, POLDIP3, RBAK, PPP1CA, CHRNA7, RHOBTB3, RYK, PARP3, KLHL11, PLBD2, ZNF326, PHKG2, CPXM1, ST6GALNAC4, ANO7,
DNM3, FAM163B, NR3C1, ATRAID, SLC22A16, WDR53, PIP4P1, MECR, PFAS, ARHGAP1, MIF, AKTIP, PITPNM2, PPM1L, ST6GALNAC2, CDKL1, EIF3E, DBX1, SNRPB2, CKAP5, SVEP1, STRADB, TMEM208, PTPRM, SDC1,
VLDLR, EPHX2, GSDMA, KCNB1, ATOSA, MRPS2, NCKAP1, TMTC1, ACOT8, DPYSL3, TARBP2, SMARCD3, SLC25A36, BRD7, LRBA, EXOC6B, TMEM201, MRPS14, WDR75, ZNF669, GPBAR1, OR8H1, NDST1, INA, AQP1,
MMP17, GNAS, DDX23, WBP4, HDLBP, TSEN2, CCNDBP1, SLC6A19, FOXN2, PCSK6, NAT9, HIF1A, CYB5R3, HDX, FAM169A, MSTO1, LRRC41, TBX6, KBTBD3, XRCC3, PRG2, LRIT2, API5, LDB2, AQP10,
SPTSSB, ACTR1B, RAPGEF2, UFL1, SOX5, SWT1, KRT7, PPP1R11, ISLR2, VPS37A, GFAP, ACTR3, PXN, MTHFD2, LARP1, FAXDC2, PIK3IP1, PEMT, SMPD4, TRMT61B, TRAJ20, CIZ1, ZNF48, CARS2, SRA1,
GRM2, JMJD1C, EDA, MRPS24, CADM3, JKAMP, PDE4D, ZNF212, NOL11, PSMG1, LMNB1, NRG1, SEPTIN7, RAD9A, CDYL, TRIM69, VEZF1, NRSN1, BSG, METTL2A, RFX3, GK5, SPHK2, CRTC3, KLHL13,
UCP2, KLF13, SEC22A, NAXE, NGRN, SUPT5H, MUS81, PGF, DNAJB12, RRP7A, HACD1, RTEL1, TMEM63B, NFE2L1, TLE1, NTRK1, ALDH7A1, MTCH1, PCID2, EBF1, WDR43, ADAM22, MAPK1IP1L, PNP, TBC1D4,
KLHL5, CDK6, GADD45G, RTN3, KLRG1, ELL, ZNF235, SLC25A37, MORN1, CRCP, MBNL3, MYCBP2, NTN3, KIF15, ANAPC5, FIZ1, CAPN1, TYK2, F3, TMEM101, ASIC4, ESR2, COX6B2, DLGAP2, OCIAD1,
TMT1A, LASP1, PRPSAP2, IFTAP, CLK2, TRAPPC2L, ARMCX4, S100A6, LRRC2, HK1, EPB41L5, PIKFYVE, TNFAIP1, WIPF2, PKIA, UBAP2L, STK10, OAZ1, MTA2, MORN4, SNX29, ZNF620, APBA1, ZNF780B, ZBTB18,
GABBR2, LYL1, PHOX2A, LAMP5, NADK, TRIM41, NR4A3, ISL1, RMDN3, TRAPPC9, TBCEL, SURF2, SUB1, EEPD1, TCAF1, FASTK, CLPB, DMTF1, PCCB, GPI, GULP1, CARTPT, LAMB3, HACE1, SLC19A2,
ANTKMT, REELD1, WDPCP, SIRAL2, PAN2, FAM219A, PRKAR2A, HGD, MTHFR, DOCK11, MFNG, BUD23, ELANE, ADAMTS1, PLGRKT, SRGAP3, BARD1, TNS1, RAB37, LZTS1, AP3M1, NRP2, SLC27A3, CDK5RAP2, LMNB2,
HYAL3, MFHAS1, CHIT1, VASN, IMPG1, TLE6, GAL3ST3, LAX1, DCLK1, ADPRS, ITFG1, GATA4, ZNF860, HSF1, MAOA, GPBP1, SETBP1, VPS35L, DNHD1, APTX, ATF1, SYNGR1, MKRN1, GFPT1, COL11A2,
PRC1, HCFC2, ZCCHC24, TAOK1, TMEM233, DGKG, R3HDM2, SMG6, TRAJ28, LPCAT2, EHD1, KDM5B, TARS2, BCAR1, IKZF5, GRIP2, DGKZ, TTYH2, CHLSN, RTF1, EVI5L, PMEL, NUP93, MVP, CHRM1,
SYN3, INTS13, YIF1B, FBXO34, GRK6, PTBP2, SHQ1, ZBTB1, TKFC, LPIN2, APOBEC3C, GDAP2, KIDINS220, KLF10, WDR81, TRPM4, NDUFAB1, SERTAD3, USP53, TENT5B, NAA20, WDR3, PARP1, DNASE1, DNAJC18,
SAMSN1, KLC1, C10orf53, ACSS3, DAB2IP, ODF2, SLC25A38, BMP1, ERAP1, ACSL3, TMEM95, IFT20, MYO18A, MYORG, TNFRSF19, RHOB, RAPGEF4, ADD1, ZSCAN31, TMEM138, NDRG4, UBALD2, KAT2B, RALGPS1, MTRES1,
KSR1, TRPM3, C11orf96, ZNF653, RFC5, BIN3, CACNB4, METTL15, MROH1, CKB, GOLGA5, DGKI, KIZ, ZNF503, FAM106A, PCDHAC2, SCO1, WBP1, GRIA2, ACTG1, ZNF736, KDM2A, COQ8B, PLXNA2, TM2D1,
XAF1, KYAT1, MAP1A, CLIP1, WARS1, TOX, NPHP3, YIPF5, DGAT1, LCN1, MUC4, SFPQ, NTNG1, SRP9, SHD, ARHGAP4, THY1, SLC8A3, MED16, DENND5B, TOM1L2, MAML1, CDKN1B, UNCX, MICU1,
PARP11, SLC29A1, FOSL2, SOCS4, EP400, ERI1, GANC, TIMM17A, PSPH, SPECC1, EFHC1, NCAPG, HAPSTR1, PEX11G, P3R3URF, ANGEL1, MAP1LC3B, PATZ1, SRSF11, PRRT4, GTSE1, EPOR, RIMS2, COL24A1, GALNTL5,
ZNF319, SLC16A10, GADD45A, C6orf89, ZMYND8, PANK3, KAT7, HEXIM2, LGR5, PPP6R3, TIMP1, TDRKH, BECN1, HM13, MAD1L1, SOAT1, EXO1, EXTL2, METTL16, LIN7B, AKAP13, DNAJC1, KDM1A, TNFRSF10B, RNFT2,
ZNF432, CYTH3, CCDC86, ASIP, GARNL3, TRAJ50, ZNF768, SPATA6L, MKLN1, GALNS, JAKMIP2, MIS12, RADIL, ANKIB1, ATF7IP2, CLDND2, AKIRIN1, DVL1, NCKAP5L, C11orf65, NNT, IGKV1-27, C3orf86P, CHFR, LDHA,
SPRYD3, SERPING1, TP73, SCD, PAM, RACGAP1, SLC12A2, TMEM134, NHSL1, RPL5, NCOA7, PRR16, SETX, KIF5A, TOMM20, HNRNPLL, ACTN1, PCYOX1, KIAA0319, EIF3M, TCF12, CIAO3, ANGPTL6, CEP120, C1GALT1,
NKX2-3, FRS2, IGDCC3, KLHL28, NRM, RPA3, C2orf92, RAB7A, CEP104, RAB3D, DOCK2, ENTPD8, GMPPA, PPP1R12C, ZNF233, LTAP1, STK24, CRIP2, TRAJ27, NRCAM, MOB4, PLEKHA6, CSRNP3, KCNK3, COLGALT1,
NFKBIL1, DAD1, ZEB2, FYTTD1, ZNF615, HIP1R, ETV2, SLC18A3, TNNI2, USP3, CCDC69, CENPQ, RAB2A, CABIN1, FOXRED2, TRBV6-8, FBXO8, MT-ND4L, SMG1, MLLT1, SLF2, RXRA, PEX6, HIF1AN, FAM240B,
UBFD1, FAM228B, GTF2A2, TM9SF2, DLL3, ARHGAP12, ASB2, FBH1, KCTD7, GALT, YJU2B, PPP2R1A, SSUH2, SHC1, CMKLR2, ZC3H12C, CNIH3, CNOT7, HSPH1, FZD2, HERC3, TP53BP1, SOD2, IGFN1, AUTS2,
ZNF318, MRPS6, KLHL21, GLG1, CHRNA1, STAMBPL1, ZNF383, REPIN1, SLC35E2B, CDK4, OAF, UBR1, TGFBR1, NIPA2, TRAK1, MAP3K14, CRACD, EEF1A2, SUN1, RSL24D1, SFT2D2, TRAJ25, ATP4B, ACE, KIAA1217,
NME6, YWHAZ, SLC16A6, PPP3CA, EXOC4, FYRD1, CALD1, OSBPL3, CLCNKA, FABP3, HLTF, LRRN3, PRR14, GTF2A1, NR1H2, SELENOH, ZNF439, DHCR7, FUZ, TFEB, DEPP1, TRAJ14, REXO2, POFUT3, TRIM65,
EFCAB11, SSTR5, HDAC5, CAPN10, IGF2BP3, BLOC1S6, RNF175, FAM222A, HS3ST3B1, MYO10, CTNND1, ZC3H6, RASGRF1, MTERF2, MAPRE3, PTPRS, USP41P, WDR19, RXFP4, MAGI1, PER1, ABHD17C, RARS1, PER2, ZNF189,
SULF2, TRAJ21, C4orf36, PPP1R16A, TTC27, SLC17A9, CAPRIN2, HDAC4, BSDC1, LDLR, MDC1, MPPED2, FILIP1L, MRPL58, LYPD5, MTTP, CD81, MAPK8, HEXA, B4GALT4, TEAD3, PGD, TMED8, NEFL, PBLD,
LGI4, NAXD, TBC1D9B, COMMD10, TRAF3IP2, CCDC157, WDR26, PCDH9, AMZ1, TOB1, NCBP1, COX17, TDG, SFI1, MED26, NFYC, CACNB3, SLC9D1, ZNF143, RBM25, TRAF5, B3GAT3, PUM2, COX5A, CRKL,
FAM163A, NARS1, SEMA3C, ATP1A1, KIF22, SF3B4, TGM1, ZFYVE26, MCM8, RIIAD1, ADCY7, EIF4H, MAN1C1, PEPD, COX7A2L, CNTN4, MINDY4, STK32C, ZFP69B, RPL36AL, UPP1, DDX54, RP1L1, PRR36, CFAP45,
NRSN2, NIM1K, UGP2, NRXN2, MAEA, CPNE4, MAMDC2, PLCXD2, TRBV6-5, SVIP, DPP8, ZNF3, DNAH6, LITAF, SLC10A4, SLC9A1, ARHGEF17, PIERCE1, CFAP20, TOR1A, FHL2, KLK2, GPR37L1, FLT3LG, RAB36,
ARID2, COQ9, SSR1, DDR2, UBE2D3, TM7SF3, SARDH, CHST11, MCM4, ERLN, ARHGEF9, NGLY1, EMC4, DCUN1D2, IL2RB, VAC14, NISCH, PIERCE2, SULT1C4, ARSF, TAFAZZIN, SMYD3, VSTM2A, MECOM, HNRNPUL1,
MVB12A, OAZ2, GRPR, TECTB, BACH2, ZNF440, NR1D1, ADD3, CTDSPL, CEP192, CDC14B, LFNG, PSEN1, MAP4K2, PIGC, SERPINE1, ZNF737, ABHD18, ZNF10, GLB1L, SEC61B, GPX1, PAPSS1, VWA5A, TRAJ26,
METTL27, ZNF69, GSTT4, ZZZ3, CNGB1, ZNF28, RPL26L1, PHF20L1, MAP2, CETP, ZNF813, CRYBA2, RPSA, EP300, ATP2C1, ACACA, ZNF302, ANKMY1, ACSF3, CDC42EP4, NUMBL, ARRB1, C2orf42, ATG16L2, KLF7,
KLF4, BLACE, TRPM8, CUL1, PBX4, IGHJ4, MAB21L3, SBNO2, UNC5D, BCL11A, HDAC9, MFSD8, SLC6A17, CDK5RAP3, TRIM55, PC, COLEC11, NYAP1, ATG7, MYPN, FFAR2, RAB11FIP1, METRNL, FMNL2, ZNF888,
MROH6, PEX2, PDK2, AGA, IPO11, MTERF1, CTSV, SLC25A34, GNPDA1, ZNF267, KCNH4, TCF4, TRIB3, FGF21, WDR89, HIVEP3, AHNAK, MAPK10, SOS1, ARMC7, PCGF2, CRTC1, MAST4, ZNF799, SESN1,
WDR4, IL11RA, ZNF484, HEATR1, H1-2, PLCD3, WASHC5, SH3BGR, WDR35, THAP4, KLHL18, LSMEM1, FEM1A, PJA1, NMB, SLC7A2, KDM4C, PARP2, SEC24D, EHHADH, CDIP1, VPS72, ARL6, RSBN1, KCNMA1,
DDX52, DAB1, CCSER1, UBTF, MAFA, CXADR, VPS53, SON, ZNF785, PHACTR2, TVP23C, POP4, CFDP1, SCMH1, CPLX2, PCNX1, SFXN3, STXBP1, ALK, ZNF213, LY6K, SREBF2, CLMN, RAI1, ZKSCAN8,
CCDC167, TMEM209, BABAM2, ZNF283, FPGT, RMDN1, SLC19A1, CRYGN, ZNF605, RASSF1, GRN, LAMA3, LRRC8C, NHSL2, ARHGAP11B, VSNL1, ZNF670, TSPAN3, APBA2, CFAP221, PTPRH, LHPP, ACVRL1, ADARB2, SH2B2,
NAA38, MRPS23, TMEM259, DEPTOR, MARK3, L3HYPDH, AURKA, GRAMD1B, POLD1, RAB11B, SLC7A14, STYX, NIPAL1, SLC12A5, RRM2B, AQP6, LRRC43, NUP58, TLR7, DNTTIP1, DNAJB4, PNMA2, ELMOD2, FBXL13, CALHM2,
MIIP, SLC39A7, LRP10, CCAR1, CERS5, HHLA2, EDIL3, BEGAIN, ALG1L2, NAV2, SAMD11, PRKAG3, PARL, SLC25A32, EDEM2, BDKRB2, KCNQ1, FBXO42, FAM120AOS, METTL25B, FBXW2, ZNF223, ZNF670-ZNF695, MYO19, SPOCK2,
ACVR1, CRABP1, ODAD4, RALGAPA2, NUDT9, CYP11A1, NFKBIB, AGR3, SLC41A3, SLC25A28, AGFG1, PPM1E, TLE2, HPGD, SDC2, POLG, PRKAB1, SPRTN, EED, MAD2L2, FAM107A, TGM4, IST1, SLC22A4, ZNF285,
RANBP2, GSAP, MXD1, NRXN1, VAMP8, CPNE7, ENPP2, CNNM2, DNAH9, HLCS, SLC22A2, CREG2, LEMD2, PRSS12, NDRG1, CORO1A, DNAH8, OSBP2, IL1R1, STC2, THRAP3, ELK1, E2F8, TERF1, VPS13C,
PRKN, VGLL4, DHTKD1, SHOC2, GNB2, THOC5, AJAP1, ITGAV, MBD6, CLCN2, B3GNT8, ZNF816, RAC2, PXYLP1, DCPH1, SIGIRR, LMNA, FAM3A, ELMO1, CC2D2A, RSU1, FAM110A, NTNG2, DCTN3, MAP3K6,
LSAMP, PEX12, FLT1, ACKR2, DAXX, TRAPPC3L, ATF7IP, ADGRD1, KAT6B, DNAJB5, MARCHF3, LIMS1, ZNF845, TMEM223, RIOK2, FAM89A, EXOC8, P3R3URF-PIK3R3, FBXL5, ZNF138, SH3RF1, SHMT2, ENPP4, CDH24, NUTF2,
TACSTD2, UBASH3B, DBNL, SPTB, CLIP4, MYH9, CALM1, CENPA, FNDC5, IARS2, ZNF687, DNAAF1, EIF3J, NBAS, ZNF232, TRIO, ELF2, DCBLD2, PDK3, RAF1, CAB39L, FAM124B, AMPD2, DCK, CHD2,
NHERF2, SMAD7, GFPT2, SEC22B, OBSL1, RPS27L, ESYT1, UBE2J1, POGK, CHTOP, DNMT1, WNT5A, CBFB, FGL1, KDM2B, ANKRD16, LAMB1, TBC1D24, CPS1, TENM3, PPM1K, SATB1, OR51E1, CRELD1, FMNL1,
PPARGC1A, SF3A3, KHK, ZNF563, CCDC159, ZNF524, LRMDA, PANK2, AP3B1, AMPD3, ZNF420, SLC38A12, INPP5J, CCDC85C, PLCL2, TMEM72, NLRP1, RELN, KCNT2, HSD17B12, PGA3, STAB2, PSMG4, TNFAIP2, ZFR,
EYA1, CHRNA2, KCTD3, GRAP2, MAPK7, CHKA, NEFM, NCAM2, NLN, HEXD, FUS, SCN7A, DRGX, SIAH1, TRAJ56, SLC46A3, TNRC6B, IRF2BPL, KLHDC1, MON1A, ZFAT, NUDT21, GTPBP1, CYREN, TNNT1,
GLI1, MAN2B2, PBX2, LNPEP, COMT, SORBS1, ATIC, MAGEF1, HSPA13, ARHGAP18, MED15, TBC1D14, LRCH1, LCP1, PRRT2, STRN4, TIPIN, IFI27, ZNF490, PCOLCE, ARF3, MTOR, CCDC81, MED7, SLC25A19,
ST18, IGLON5, ACER3, TNS2, LHFPL5, CRY1, PDLIM3, EFCAB13, ABAT, FKBP10, FBXO15, SYCP2, CDK5R1, TMEM45A, ZBTB38, OMA1, NID2, NOS1, DPAGT1, CCDC9B, UBR5, DCAF15, FZR1, POGLUT1, GPM6A,
FAM111B, SLC51B, MFAP2, DUSP3, CIMIP1, JAG1, NFKB1, BIN1, FBLIM1, RSPO4, SPACA5, CBFA2T3, PTPRN, SAG, TRAJ32, RFLNA, ZMYM5, GRB2, CDK2AP1, DLAT, SCN3B, HAVCR2, KRT32, L3MBTL1, PDCD6,
ACTA1, ZDHHC20, PCNX2, CCDC77, LSM8, DACT3, LGMN, OCEL1, MRPS27, CLTC, ASPM, ADGRB2, UBQLN4, SIK2, TRIM36, PTGR3, FNIP2, ITGB8, FGF19, FAM186A, SYT4, ARMC9, SYNRG, PPM1A, PLEKHF2,
FBXO47, CFAP410, ZNF491, QARS1, ACTA2, ZNF792, PRKCE, DPH6, GPSM3, MGAT4C, FAM167A, MAB21L1, DDAH2, GPRIN3, MRPL41, CDC42BPB, FANCA, ABCC3, BSCL2, KCNA3, EIF4B, ELN, ENDOG, COPS7A, GCK,
AGAP3, CDKL2, CUEDC1, GABRP, DNAJA2, PARK7, RAB6A, BAP18, FMN1, SBNO1, YWHAG, SH3TC2, AEBP2, ZFPM2, TUBE1, ZNRF3, POU2AF1, CTDSP1, ZNF513, ART4, SLIT3, ANPEP, PRKAB2, TRMT2A, DENND4B,
LOXHD1, AP2M1, LMAN1L, EPCAM, SEMA3A, EHMT1, DCAF6, SMU1, FGGY, CD63, TTYH3, DUSP6, ETFDH, UBE2D4, FLNB, MC4R, FAHD2A, RUBCN, CD163L1, KIF18A, LRRC63, PLXNB2, CAMLG, ATP5F1B, SPOP,
LRIG1, DNAJC30, HMGB4, PKP4, SGIP1, DPYS, OTUD5, CD40, CEP170, ANK2, SPRY2, TRIM62, NEMF, FERMT2, HHAT, WBP1L, ACOT9, TOX2, ZFHX3, STOM, SGK3, LIPT2, G6PC3, MTHFS, APOL2,
TAFA5, USP33, XPNPEP1, MCEE, WDFY4, SPRY4, MTMR2, MPP2, SLC9A5, GTF3C5, CHERP, DNASE2, ST3GAL4, PLEKHM1, PGBD4, ETV3, IQSEC1, OTULINL, E4F1, POC1B-GALNT4, TBXAS1, PWWP3A, ZNF525, FMN2, TH,
B2M, GRHL1, LRRC24, NKAP, CPEB4, RNF145, AQP2, CDIPT, GSTM1, LARP1B, CHRNB4, NECAP1, RBPMS, THEMIS2, COL1A1, RGS2, ABCA4, SLC4A2, TRIL, CITED2, SLC26A6, SLC12A3, OTOF, MAZ, FARP1,
EIF2A, AMY2A, MT-CO1, RABEPK, PPP2R2B, ANO3, GABRG3, STXBP4, FOXO6, TICAM2, LRRC8A, SAMD14, COMMD9, ELOVL6, ZNF681, COXFA4L2, GOLPH3L, IGHV3-66, ERCC5, TNNI1, NEU1, POLD3, MREG, THSD7A, CRTC2,
NMRAL1, NDC1, SHMT1, SLC25A10, ERLIN2, MPP1, RFK, ABCB6, GABARAPL1, PDE9A, PCBP3, CHKB-CPT1B, ANKRD10, SAMD8, SYT14, LRATD1, ENTHD1, ALDOA, SNX32, TREX1, WNT3, SF3B6, FRMPD2, SORCS1, SREBF1,
BRF1, FSCN1, DLX6, CHKB, SLC45A4, B3GNT2, EVL, PTCHD4, PALLD, GIGYF2, TXNDC15, CSMD2, BAX, ARNT, CHADL, RNF150, S100A11, HPS4, DMTN, MAP2K4, PARP9, MAN1B1, TFAP4, TOX3, NR1H3,
CTNNAL1, SPATS2, KCND1, SEMA5B, CDK2, CACNB1, H1-5, COX11, EIF2B4, SLC12A9, NBN, STK11IP, UNC13D, RRM1, ISLR, JRK, RBM39, KLHL2, LRRC8D, USP38, NFE2L2, STAU1, EEF2K, ATP23, SEPTIN3,
RSPRY1, PAFAH1B1, INTS10, MRPL17, COX10, UBE2F-SCLY, H2AC4, TAF10, ZNF706, ING3, KXD1, GLRX3, RAD51B, CYP2W1, SLC44A1, ERCC1, ARIH1, RHOC, SMUG1, CDKN1A, TLCD3B, TGFBI, ASPSCR1, MAP3K2, CALCA,
ALDH18A1, SLC1A5, SLC39A14, DGUOK, ZNF527, RSRP1, ACAP3, FCHSD2, HJURP, SEMA6A, STOX2, AFF4, HIPK1, GATB, CHD7, CENPM, ASAP2, ATP5MC2, LMBRD2, VKORC1, YOD1, DR1, BCAS3, CELSR3, MARCHF2,
SUSD1, SRSF2, ATP6V1G2-DDX39B, ADAMTS6, LAPTM4A, TBL2, FAM240C, PHF21B, DYM, RERE, NBPF15, CRY2, DIABLO, ADGRL2, TRIM29, TMEM161B, GSTP1, MATCAP2, AKAP1, NAPEPLD, CACUL1, TMPRSS15, MT-ND3, ARMC1, STIM1,
ARHGAP17, PLCB2, CMSS1, APOLD1, GNAQ, TLK2, MIPEP, CENPU, ENAH, MFAP4, CYP2U1, THADA, TMOD3, TTC12, DYNLT2, TMCC2, SP7, GSE1, ATG9B, DNAI1, NKAIN4, MC1R, CDKN2D, CCNY, FAM162A,
PSMD1, ETFB, LGI1, LARS2, DHDDS, ANK3, KIF2C, PRELID3A, FBXL7, DNAAF5, BRD3OS, UBR3, ARAP1, TTC39A, GFUS, PDZD7, SLC33A1, CACNA2D3, ZCWPW1, PKD1, MFSD12, NHLH1, BBS9, FAM3C, TM9SF1,
TIA1, ETV1, CARD19, NUP107, FH, ZNF76, CIRBP, KIF6, SETD3, KIF25, PCDHGC3, SNX15, ATP10D, PPM1J, DNASE1L1, DMGDH, ASIC1, NRDC, SNX9, ANG, ZXDC, COL11A1, SORBS2, ATOH8, C1orf174,
ODC1, RGS5, CSTF1, SC5D, MBTPS1, MCAM, JAK1, MYCN, SLC5A10, MIDEAS, MINPP1, MAP1B, EIF3A, DNAAF10, PKP2, ADCK1, KATNIP, WEE1, NOL4, CD55, BUD13, INO80, RBM18, ZC4H2, ARHGEF3,
ZNF430, ACP2, TPPP3, MARCHF5, NEXN, CREBBP, DMXL1, LGSN, RHBG, CDC16, LRRC27, GTF2B, PRDM2, GINS4, GLS, SLC5A6, PCIF1, VWA5B2, RUNX1T1, MRPL30, FEM1B, PRKCSH, SYNJ1, SGTB, SLC31A1,
USP39, PRPF39, G2E3, DNAH2, ZBTB14, P3H4, GCHFR, YPEL5, POT1, PYGO1, C10orf90, POC1B, COL16A1, RGS8, SEPTIN11, EXOC2, SIDT2, BEX1, ZNF132, NOSIP, MRRF, CDKAL1, ARHGAP42, PYURF, FGFR4,
CLDN15, NEURL1, FIBCD1, RBP1, SCML4, EDNRB, SPAG9, H4C1, CLTCL1, ITGB1, STK40, GOLM1, PPFIBP1, KRT9, TFAP2B, SPATS1, XPOT, KRT15, SRP68, KAZN, HERPUD1, SHANK2, ZNF609, FAM161B, PPP4R1,
NAPA, TRIB2, PTRH1, MEIS1, HSD17B14, WDR1, UBE2F, NDUFV3, FGF14, DBNDD1, PCBP4, STON1, TNRC6C, NMD3, PSTPIP1, CEP350, RNF217, TPRG1, ZNF654, C21orf58, CFAP73, DNAI4, PPP1R15B, PIAS3, ADPRM,
ZNF217, RCOR2, TNKS, HNRNPL, ATF6, ERVK3-1, CPNE5, FIRRM, PRR11, STX12, TPGS1, HTR3A, RFC1, TCHP, NFYB, MTNAP1, SERTAD4, TMEM79, ZNF891, STRA6, GRHL2, RAPGEF5, SLU7, VOPP1, CDC42SE1,
ASXL2, DNAJC24, HAND1, FBXL9P, SNAI1, DOK4, NUMB, MYO7B, MZF1, MAP3K12, GSPT1, TGFB1I1, ASS1, KIF20B, TMX4, DDX1, ATXN1, BAALC, PRTFDC1, PROX1, ALPK2, UBL4A, LPIN1, PIK3R1, VAT1,
CEP131, RPL22, AIFM2, SS18L1, SEH1L, LYN, IGSF3, TAF15, SNX17, COQ6, ARAP3, NAIF1, CLSTN3, ABCF3, SYNPO2, DLG1, NFIB, RTL5, RBAK-RBAKDN, BNIP2, WDR13, ZNF227, TRIQK, GLIPR1L2, VPS33B,
STON2, TXNRD2, MYL11, FDX2, RCC2, GRHL3, CHRNA5, PIP4K2B, MYH3, DCP1B, ZNF431, TXK, TP53I11, TPD52L1, TMPPE, MOK, VWA5B1, FAM9B, IFT122, COLQ, PLA2G6, INKA2, MAFG, CILP, FAM177A1,
ODAD1, OTUD7B, TENM2, TRMT10A, RGMA, WDR90, BRK1, METAP2, PPP2R5E, LYPD6B, PDIA5, STC1, ZBED11, SEPTIN9, TXNIP, DNAJC12, SZRD1, PKD1L2, ST6GAL1, APOBEC3B, PPP1CB, ZNF320, RSRC2, ERI2, PLD3,
MED10, CCDC32, FRMPD1, GRSF1, ST3GAL6, DPY19L2, DBF4, TMEM120B, RAD51D, VPS26B, ZDBF2, KIAA0586, TRBV5-3, ACOT11, CEP97, DRG2, RANGAP1, MCC, PCDH15, CAPN14, ETNK1, NIBAN3, TMEM205, ZNRF1, MICAL2
